# Brain_Beier07_117genes

Organism: Homo sapiens
Source: GeneSigDB
Tissue: Brain
Study organism: Human
Platform: affy_U133Plus2
Source paper: PMID 17483311, SuppTable31

Supplementary Table 3. A269-MAS5 t-test 0-05 2fold_2

Genes (106):
- ABCA1 (ATP binding cassette subfamily A member 1)
- AC092661.2
- AKAP7 (A-kinase anchoring protein 7)
- AMIGO1 (adhesion molecule with Ig like domain 1)
- AZIN2 (antizyme inhibitor 2)
- BASP1 (brain abundant membrane attached signal protein 1)
- BCL2L2 (BCL2 like 2)
- BMP2 (bone morphogenetic protein 2)
- BTN2A2 (butyrophilin subfamily 2 member A2)
- C18orf54 (chromosome 18 open reading frame 54)
- CACNA1A (calcium voltage-gated channel subunit alpha1 A)
- CCND1 (cyclin D1)
- CD74 (CD74 molecule)
- CHRNA1 (cholinergic receptor nicotinic alpha 1 subunit)
- COL9A3 (collagen type IX alpha 3 chain)
- COMMD1 (copper metabolism domain containing 1)
- CPXM1 (carboxypeptidase X, M14 family member 1)
- CR392039.1
- CUEDC1 (CUE domain containing 1)
- DDAH2 (DDAH family member 2, ADMA-independent)
- DHRS7 (dehydrogenase/reductase 7)
- DLG5 (discs large MAGUK scaffold protein 5)
- DUSP3 (dual specificity phosphatase 3)
- EBP (EBP cholestenol delta-isomerase)
- ECD (ecdysoneless cell cycle regulator)
- EIF4E3 (eukaryotic translation initiation factor 4E family member 3)
- EPHA4 (EPH receptor A4)
- EXOC6B (exocyst complex component 6B)
- FAM167A (family with sequence similarity 167 member A)
- FBXO6 (F-box protein 6)
- FGFR3 (fibroblast growth factor receptor 3)
- FTH1 (ferritin heavy chain 1)
- FUCA1 (alpha-L-fucosidase 1)
- FZD6 (frizzled class receptor 6)
- GANC (glucosidase alpha, neutral C)
- GIMAP1 (GTPase, IMAP family member 1)
- GLTP (glycolipid transfer protein)
- GPN2 (GPN-loop GTPase 2)
- GPNMB (glycoprotein nmb)
- H19 (H19 imprinted maternally expressed transcript)
- HBEGF (heparin binding EGF like growth factor)
- HIF1AN (hypoxia inducible factor 1 subunit alpha inhibitor)
- HLA-DMA (major histocompatibility complex, class II, DM alpha)
- HLA-DMB (major histocompatibility complex, class II, DM beta)
- HLA-DPA1 (major histocompatibility complex, class II, DP alpha 1)
- HLA-DQA1 (major histocompatibility complex, class II, DQ alpha 1)
- HLA-DQB1 (major histocompatibility complex, class II, DQ beta 1)
- HLA-DRA (major histocompatibility complex, class II, DR alpha)
- HLA-DRB1 (major histocompatibility complex, class II, DR beta 1)
- HLA-DRB5 (major histocompatibility complex, class II, DR beta 5)
- HNMT (histamine N-methyltransferase)
- IFIT5 (interferon induced protein with tetratricopeptide repeats 5)
- IGFBP3 (insulin like growth factor binding protein 3)
- INPP1 (inositol polyphosphate-1-phosphatase)
- KIAA0930 (KIAA0930)
- KLF7 (KLF transcription factor 7)
- LAMP5 (lysosome associated membrane protein 5)
- LAPTM5 (lysosomal protein transmembrane 5)
- LNX1 (ligand of numb-protein X 1)
- LPIN1 (lipin 1)
- LRCH2 (leucine rich repeats and calponin homology domain containing 2)
- MAPRE3 (microtubule associated protein RP/EB family member 3)
- MGLL (monoglyceride lipase)
- MORN4 (MORN repeat containing 4)
- MYO5C (myosin VC)
- NEDD4L (NEDD4 like E3 ubiquitin protein ligase)
- NELL2 (neural EGFL like 2)
- NFKBIZ (NFKB inhibitor zeta)
- NRARP (NOTCH regulated ankyrin repeat protein)
- NRIP3 (nuclear receptor interacting protein 3)
- NXPE3 (neurexophilin and PC-esterase domain family member 3)
- OBSL1 (obscurin like cytoskeletal adaptor 1)
- PALS2 (protein associated with LIN7 2, MAGUK p55 family member)
- PEX13 (peroxisomal biogenesis factor 13)
- PPP1R17 (protein phosphatase 1 regulatory subunit 17)
- PROM1 (prominin 1)
- RALGAPA2 (Ral GTPase activating protein catalytic subunit alpha 2)
- RDH10 (retinol dehydrogenase 10)
- RIOX2 (ribosomal oxygenase 2)
- RLBP1 (retinaldehyde binding protein 1)
- RNF112 (ring finger protein 112)
- RNF19A (ring finger protein 19A, RBR E3 ubiquitin protein ligase)
- RP11-974F13.6
- RTTN (rotatin)
- SALL3 (spalt like transcription factor 3)
- SERPING1 (serpin family G member 1)
- SIX1 (SIX homeobox 1)
- SLC11A2 (solute carrier family 11 member 2)
- SLCO4A1 (solute carrier organic anion transporter family member 4A1)
- SLITRK1 (SLIT and NTRK like family member 1)
- SNX21 (sorting nexin family member 21)
- SOCS6 (suppressor of cytokine signaling 6)
- SOS2 (SOS Ras/Rho guanine nucleotide exchange factor 2)
- SUPT3H (SPT3 homolog, SAGA and STAGA complex component)
- SV2C (synaptic vesicle glycoprotein 2C)
- SYNE3 (spectrin repeat containing nuclear envelope family member 3)
- TAF8 (TATA-box binding protein associated factor 8)
- TCEAL7 (transcription elongation factor A like 7)
- TIMP2 (TIMP metallopeptidase inhibitor 2)
- TLE1 (TLE family member 1, transcriptional corepressor)
- TLE3 (TLE family member 3, transcriptional corepressor)
- USP36 (ubiquitin specific peptidase 36)
- YWHAB (tyrosine 3-monooxygenase/tryptophan 5-monooxygenase activation protein beta)
- ZNF224 (zinc finger protein 224)
- ZNF516 (zinc finger protein 516)
- ZNF717 (zinc finger protein 717)
